Organism: Mus musculus
Source: Alliance of Genome Resources curated wild-type expression
Aspect: anatomical structure

Genes expressed here (32):
- Atp9b (ATPase, class II, type 9B): (TS28, RNA in situ) PMID:11015572
- Barhl1 (BarH like homeobox 1): (TS28, knock-in reporter) PMID:15044550
- Cadps (Ca2+-dependent secretion activator): (TS28, immunohistochemistry) PMID:16506193
- Cadps2 (Ca2+-dependent activator protein for secretion 2): (TS28, immunohistochemistry) PMID:16506193
- Cbln1 (cerebellin 1 precursor protein): (TS28, RNA in situ) PMID:16930405
- Cbln2 (cerebellin 2 precursor protein): (TS28, RNA in situ) PMID:16930405
- Chat (choline O-acetyltransferase): (TS28, RNA in situ) PMID:8922421
- Cul5 (cullin 5): (TS28, knock-in reporter) PMID:30269386; (TS27, knock-in reporter) PMID:30269386
- Cygb (cytoglobin): (TS28, RNA in situ) PMID:16899760
- Dbh (dopamine beta hydroxylase): (TS28, RNA in situ) PMID:8922421
- Elmo1 (engulfment and cell motility 1): (TS28, RNA in situ) PMID:31521773
- Elmo2 (engulfment and cell motility 2): (TS28, RNA in situ) PMID:31521773
- Elmo3 (engulfment and cell motility 3): (TS28, RNA in situ) PMID:31521773
- Fam3c (FAM3 metabolism regulating signaling molecule C): (TS28, immunohistochemistry) PMID:27256505
- Gfap (glial fibrillary acidic protein): (TS28, immunohistochemistry) PMID:28588446
- Hapln4 (hyaluronan and proteoglycan link protein 4): (TS28, RNA in situ) PMID:14550776
- Hspb8 (heat shock protein family B (small) member 8): (TS28, RNA in situ) PMID:22213583
- Kirrel3 (kirre like nephrin family adhesion molecule 3): (TS27, RNA in situ) PMID:15908127
- Klc3 (kinesin light chain 3): (TS28, immunohistochemistry) PMID:21592321
- Map2k4 (mitogen-activated protein kinase kinase 4): (TS28, RNA in situ) PMID:10095085
- Med1 (mediator complex subunit 1): (TS28, RNA in situ) PMID:12270043
- Mtmr2 (myotubularin related protein 2): (TS28, RNA in situ) PMID:12045210
- Nkx1-2 (NK1 homeobox 2): (TS28, RNA in situ) PMID:10681422
- Nrg3 (neuregulin 3): (TS28, RNA in situ) PMID:9275162
- Ntrk2 (neurotrophic tyrosine kinase, receptor, type 2): (TS28, RNA in situ) PMID:2171894
- Nwd1 (NACHT and WD repeat domain containing 1): (TS28, immunohistochemistry) PMID:30004576
- Phox2a (paired-like homeobox 2a): (TS28, immunohistochemistry) PMID:8922421
- Prmt8 (protein arginine N-methyltransferase 8): (TS28, RNA in situ) PMID:17512914; (TS28, immunohistochemistry) PMID:19576965
- Sv2a (synaptic vesicle glycoprotein 2a): (TS28, immunohistochemistry) PMID:23937191; (TS27, immunohistochemistry) PMID:23937191
- Tnk2 (tyrosine kinase, non-receptor, 2): (TS28, immunohistochemistry) PMID:16052498; (TS27, RNA in situ) PMID:16750431; 1 more
- Utrn (utrophin): (TS28, RNA in situ) PMID:7731967
- Wif1 (Wnt inhibitory factor 1): (TS28, RNA in situ) PMID:18586116

Further genes annotated to more specific terms (2):
- Eno2 (enolase 2, gamma neuronal)
- Npc1 (NPC intracellular cholesterol transporter 1)

Structure: vestibular nucleus
Identifier: EMAPA:35923
Parent terms: is a brainstem nucleus
Child terms with annotated genes: lateral vestibular nucleus (3)
